Phenotype: decreased myo-inositol import
Species: Schizosaccharomyces pombe
Database: PomBase single-locus phenotype annotations
Description: A cellular process phenotype observed in the vegetative growth phase of the life cycle in which the import of myo-inositol into the cell occurs to a lower extent than normal.
Identifier: FYPO:0001074
Synonyms: decreased myo-inositol import across plasma membrane; decreased myo-inositol import during vegetative growth; decreased myo-inositol import into cell; decreased myo-inositol uptake; reduced myo-inositol import
Parent terms: is a abnormal myo-inositol import

Genes whose perturbation gives this phenotype (1):
- itr2 (plasma membrane myo-inositol transmembrane transporter): itr2-IM49 (unknown, Not assayed or wild type, Enzyme assay data) PMID:9560432
